Organism: Mus musculus
Source: RegNetwork

Targets (1051):
1600012H06Rik, 1700008O03Rik, 1700025G04Rik, 2010003K11Rik, 2410004B18Rik, 4930555G01Rik, 9830107B12Rik, A930004D18Rik, Abca1, Abcb9, Abcg5, Abhd17b, Abhd17c, Abl2, Acot11, Acp7, Acta2, Actl6b, Acvr1, Acvr1c, Acvr2a, Adam11, Adam19, Adam22, Adamts10,
Adamts6, Adamtsl1, Adck1, Adcy3, Adcy6, Add1, Adgrg6, Adgrl2, Adora2b, Afap1, Aff4, Aggf1, AI118078, AI593442, Aig1, Ak2, Ak4, Aldh1l2, Aldh4a1, Alg9, Als2cl, Ammecr1l, Amotl2, Ank1, Ank2,
Ank3, Ankib1, Ankrd17, Ankrd40, Ankrd6, Anks1, Apaf1, Apc, Appbp2, Appl2, Aqp11, Arf6, Arfgef1, Arhgap1, Arhgap12, Arhgap21, Arhgef6, Arid1b, Arid2, Arid4a, Arih1, Arl4c, Arl8b, Arpp19, Arrdc2,
Arrdc4, Arx, Asb1, Asic1, Asph, Atg2a, Atg5, Atg9a, Atp11c, Atp2b1, Atp6v1a, Atp6v1g2, Atrnl1, Atrx, Atxn10, AU019823, B3gnt7, B4galt3, Bag2, Bahd1, Baz2b, Bbc3, BC017647, BC030336, BC049762,
BC057022, Bcl3, Bcor, Bcorl1, Bdnf, Bdp1, Bend3, Bex1, Bex3, Bltp1, Bltp3a, Bmi1, Bmp2k, Bmpr1a, Bnip3l, Bptf, Braf, Brat1, Brd7, Bri3bp, Brpf3, Brsk1, Brsk2, Btg1, Btg2,
C77370, C87414, Ca10, Ca12, Ca7, Cables2, Cabp1, Cacna1a, Cacna2d3, Cadm1, Cald1, Calm3, Camk1d, Camk2a, Camk2d, Camta1, Capza1, Casc3, Cbfb, Cblb, Cblif, Cbx5, Ccdc28b, Ccdc50, Ccdc71,
Ccdc92, Ccl4, Ccm2, Ccn4, Ccnc, Ccng1, Ccnj, Ccnk, Ccny, Cd28, Cd2ap, Cd320, Cd40lg, Cdc123, Cdc14b, Cdc25b, Cdc42, Cdh11, Cdh5, Cdip1, Cdk14, Cdk18, Cdk5r1, Cdk8, Cds1,
Cds2, Cdyl, Cecr2, Cep135, Chd1l, Chd6, Chka, Chrm1, Chst1, Cipc, Ckap4, Clcn1, Clcn3, Clpp, Clstn2, Cmss1, Cnga2, Cnot1, Cnr1, Col27a1, Colgalt2, Cpd, Cpeb3, Cracdl, Creb1,
Crebrf, Crem, Crispld1, Crtam, Csdc2, Csf1, Csnk1g1, Csnk2b, Csrnp1, Csrp2, Ctc1, Ctcf, Ctdsp2, Cth, Ctnnbip1, Cxcl12, Cyp1b1, Cyrib, Cyth1, Daam1, Dab2ip, Dcaf12, Dcbld1, Dcc, Dcp1a,
Dcp2, Dcun1d4, Dcx, Ddah1, Depdc1b, Dffa, Dipk1a, Diras1, Dkk2, Dlgap3, Dll4, Dmrt2, Dnajb4, Dnajc13, Dnajc27, Dnajc5b, Dnase2b, Dnmt1, Dot1l, Dpy19l3, Dpyd, Dsc1, Dtna, Dtx4, Dut,
Dvl2, Dym, Dynll2, Dyrk1a, E2f6, E2f7, E4f1, Ebf3, Ebf4, Ece2, Ech1, Edar, Edem3, Ednra, Edrf1, Eeig1, Eepd1, Efna2, Efna4, Efnb2, Efnb3, Egfr, Ehd3, Ehf, Eif2s2,
Eif5, Elavl2, Elfn2, Ell2, Elovl1, Eml1, En2, Enpep, Epb41, Epb41l1, Epb41l4a, Epc1, Epha4, Ephb2, Ercc6l, Erg28, Eri3, Erlec1, Evi5, Eya1, Eya4, Ezh2, Fam120b, Fam133b, Fam171a1,
Fam184a, Fam193b, Fam76b, Fam78a, Fam91a1, Fam98a, Fasn, Fbh1, Fbrsl1, Fbxl14, Fbxl18, Fbxl20, Fbxo33, Fbxo34, Fbxo46, Fbxw7, Fgd6, Fgf1, Fgf12, Fgf14, Flrt2, Flrt3, Fn1, Fndc3a, Fosb,
Foxo1, Foxp2, Foxp4, Frmd6, Frs3, Fryl, Fubp1, Fut9, Fyn, Fzd4, Fzd7, Gab1, Gabra6, Gabrb3, Galnt3, Galnt7, Gata2, Gata3, Gatad2a, Gatc, Gcc2, Gemin6, Gfpt1, Gfpt2, Glipr2,
Glra2, Gltp, Gm10128, Gm5431, Gm5447, Gm5458, Gmps, Gna12, Gng12, Gnpnat1, Gns, Golga1, Golm1, Golt1b, Gosr2, Gpam, Gria3, Gria4, Grk5, Grm5, Gse1, Gsk3b, Gspt1, Gtf2i, Gxylt1,
Gys1, H3f3b, Hapln1, Hapstr1, Hbegf, Hdac5, Hdgfl2, Hdgfl3, Heg1, Hic1, Hip1, Hivep2, Hlx, Hmgb3, Hnrnpa2b1, Hnrnpf, Hoxa10, Hoxa5, Hoxb3, Hoxb8, Hoxc6, Hoxd4, Hrk, Hsd3b4, Hsd3b5,
Hunk, Hycc1, Hycc2, Hyou1, Igf1, Igfn1, Iglon5, Igsf10, Ikzf1, Ikzf2, Ikzf3, Ikzf5, Il6, Ing5, Ino80d, Inpp5j, Insm2, Insr, Ints13, Iqcb1, Irf4, Irs1, Isl1, Itga5, Itpkc,
Itsn1, Itsn2, Jak2, Jmjd1c, Josd1, Kat2b, Kbtbd8, Kcmf1, Kcna1, Kcnc2, Kcnk2, Kctd4, Kdm3a, Khsrp, Kif14, Kif21a, Kif21b, Kin, Kitl, Klhl31, Klhl4, Klra3, Klra5, Klra6, Klra9,
Kmt2a, Kmt2c, Kmt5b, Kpna3, Kpna6, Kpnb1, Kras, Krt9, Krtap19-5, Lamc2, Larp4, Lats1, Lats2, Lbh, Lclat1, Ldlr, Leo1, Lhfp, Lhx4, Lifr, Limk1, Lin7a, Liph, Litaf, Lonrf1,
Lonrf2, Lox, Lpar6, Lpin1, Lpl, Lrba, Lrrc55, Lypd3, Lzts3, Macf1, Mad2l2, Mal2, Man1a, Man2a1, Maneal, Map2k4, Map2k7, Map3k12, Map3k14, Mapk10, Mapk14, Mapk8ip3, Mapkapk3, Mapt, Marchf6,
Marcks, Matn3, Mbd2, Mbnl2, Mbtd1, Mccc2, Mcts1, Mdfi, Mdga1, Mdn1, Med12l, Med13, Med13l, Med14, Med15, Med23, Med8, Mef2c, Meis2, Mepce, Met, Mfhas1, Mfsd2a, Mier2, Mier3,
Mknk2, Mmd, Mmp13, Mmp16, Mms22l, Mnt, Mob1b, Mospd3, Msh2, Msi2, Msl1, Mstn, Mta3, Mtch1, Mtmr4, Mtss2, Mycbp, Myl12b, Myo9a, Myot, Myt1, Naa15, Naa50, Nabp1, Nap1l2,
Nap1l3, Nap1l5, Nav2, Ncald, Ncam1, Ncoa5, Ncoa7, Ndst4, Ndufa2, Ndufs4, Nedd4, Nek6, Neo1, Neto1, Neto2, Neurl4, Neurod6, Nf1, Nfat5, Nfatc3, Nfe2l2, Nfia, Nfib, Nfkbib, Nfkbid,
Nfx1, Ngfr, Ngp, Nhsl2, Nipal4, Nlk, Nln, Nmb, Nol4, Notch2, Nova1, Npas3, Npc2, Npepps, Npm1, Nppa, Npr1, Nptx2, Nr1d2, Nr2f2, Nr2f6, Nr5a2, Nr6a1, Nrarp, Nrbf2,
Nrep, Nrip1, Nrk, Nrl, Nrp2, Nrxn1, Nrxn3, Nsd1, Nsd2, Nsd3, Nsg1, Ntn1, Ntrk2, Nup153, Nxf1, Nxt2, Oaf, Olfm3, Onecut2, Orc5, Otx2, Pak6, Pakap, Pank1, Papola,
Pappa, Pappa2, Paqr9, Pard6b, Patz1, Pax3, Pax9, Pcdh10, Pcnx1, Pde10a, Pde1a, Pde3a, Pde3b, Pde7b, Pde8b, Pdgfra, Pdha1, Pdhx, Pdia5, Pdpk1, Pds5b, Pdxk, Pdzk1ip1, Peak1, Peli2,
Pfn2, Pgm2, Phb1, Phf13, Phlpp2, Pigu, Pik3ca, Pik3r3, Pitpnm2, Pkia, Pknox2, Pla2g6, Plagl2, Plcl2, Plekhh1, Plekhh2, Plk2, Plpp3, Plppr1, Plppr5, Plxnd1, Pm20d1, Pnisr, Pnkd, Pnma8a,
Poglut1, Polr1d, Polr2h, Pom121, Pou2f3, Pparg, Ppfia2, Ppif, Ppig, Ppm1e, Ppm1k, Ppme1, Ppp1cc, Ppp3r1, Ppp4c, Pramel52-ps, Prb1b, Prdm16, Prkcd, Prkd1, Prkn, Prr14l, Prr16, Prr3, Prrc2b,
Prrg3, Prx, Psen1, Pskh1, Psma1, Ptchd1, Ptgdr, Ptgr3, Ptpn9, Ptprj, Pxmp2, Qki, Rab11fip1, Rab11fip2, Rab14, Rab24, Rab29, Rad54l2, Rai14, Rap1b, Rap2b, Rap2c, Rapgef2, Rara, Rasa2,
Rasal1, Rassf3, Rassf5, Rbbp5, Rbbp6, Rbfox1, Rbm12b2, Rbm5, Rbpms2, Rc3h1, Rc3h2, Rcan2, Reln, Reps1, Reps2, Resf1, Ret, Retreg3, Rffl, Rfx3, Rgl2, Rgr, Rgs1, Rgs6, Rgs8,
Rhot1, Rictor, Ripor2, Rlim, Rmnd5a, Rnd3, Rnf111, Rnf139, Rnf144a, Rnf207, Rnf38, Rngtt, Ro60, Rpgrip1l, Rpn1, Rpn2, Rps6ka4, Rps6ka5, Rps6kb1, Rragb, Rreb1, Rsbn1l, Rsph3a, Rsph3b, Runx1,
Runx1t1, Ruvbl2, Rwdd2a, Rxra, Rybp, Sall4, Samd10, Saraf, Satb2, Scaf11, Scai, Scaper, Scart2, Sdc2, Sec24a, Sec61a1, Seh1l, Selenon, Sema3b, Sema4c, Sema4f, Sema6a, Sema6d, Sema7a, Senp1,
Septin11, Septin12, Septin8, Serinc3, Serp1, Sertad2, Sfrp1, Sfswap, Sgcb, Sgms1, Sgpp1, Sh2d3c, Sh3bgrl2, Sh3rf1, Shc4, Shisa6, Siglec1, Sik1, Sipa1l3, Sit1, Six1, Skap2, Skor1, Slc10a7, Slc1a2,
Slc22a23, Slc25a14, Slc25a25, Slc25a44, Slc27a4, Slc35f1, Slc35f3, Slc35f4, Slc38a4, Slc39a11, Slc39a13, Slc5a3, Slc6a1, Slc6a17, Slc6a6, Slc7a11, Slco5a1, Slitrk1, Smad3, Smad4, Smad5, Smad9, Smarca1, Smcr8, Smoc2,
Smr2, Snap25, Snn, Snx12, Snx18, Socs6, Sos1, Sowaha, Sox11, Sp1, Sp6, Spag9, Spata2, Sphkap, Spmap2l, Spry1, Spry2, Sptbn1, Sptssb, Spty2d1, Srek1, Srek1ip1, Srgap2, Srgap3, Srl,
Srrd, Srrm2, Srsf1, Ss18l1, Ss18l2, St6galnac3, St8sia1, St8sia4, Stag1, Stard7, Stim2, Stimate, Stk32a, Stk38, Stk39, Stk40, Stmn2, Stox2, Strbp, Stx16, Stx1a, Stx5a, Styk1, Susd6, Suz12,
Sv2a, Sval3, Syde1, Syt1, Syt3, Szrd1, Tab3, Tada1, Tanc2, Tank, Tapt1, Tardbp, Tbc1d4, Tbkbp1, Tbp, Tbpl1, Tbr1, Tbx5, Tceanc2, Tcim, Tead1, Tent4a, Tex21, Tfam, Tfap2b,
Tgfbr1, Tgfbr3, Tgoln2, Thrb, Tia1, Tjp2, Tle1, Tlk2, Tlnrd1, Tm6sf1, Tmbim6, Tmcc1, Tmcc3, Tmed5, Tmem121b, Tmem178b, Tmem248, Tmem25, Tmem59, Tmem91, Tmem9b, Tmsb10, Tmtc2, Tmub1, Tnfrsf4,
Tnfsf12, Tnik, Tnrc18, Tnrc6b, Tppp, Traf3, Trappc8, Trf, Tril, Trim23, Trim44, Trim66, Tsc1, Tsc22d2, Tspan8, Tspyl2, Tspyl5, Ttc39a, Ttc39b, Ttn, Txlng, Ube2f, Ube2n, Ube2q1, Ube2v1,
Ube2w, Ube4a, Ubr1, Ubr5, Ugcg, Uimc1, Umod, Unc13c, Unkl, Uqcc1, Usf3, Usp24, Usp42, Usp45, Usp46, Usp49, Usp9x, Vapb, Vav3, Vcf1, Vegfb, Vegfc, Vpreb3, Vps26b, Vsir,
Vwc2l, Washc4, Wbp1l, Wdtc1, Wfdc6a, Wfdc6b, Wipf2, Wnk1, Wnt3a, Wsb1, Xirp2, Xkrx, Xpo1, Ypel2, Ypel3, Ywhab, Zbtb10, Zbtb18, Zbtb34, Zbtb39, Zc3h12d, Zcchc24, Zdhhc17, Zeb2, Zfand3,
Zfhx3, Zfhx4, Zfp143, Zfp148, Zfp329, Zfp36, Zfp36l1, Zfp36l2, Zfp385a, Zfp462, Zfp516, Zfp597, Zfp608, Zfp704, Zfp746, Zfp800, Zfp821, Zfp827, Zhx1, Zhx3, Zkscan1, Zmat3, Zmym3, Zswim3, Zswim6,
Zzz3

Regulator: mmu-miR-27b-3p
